Disease: mucopolysaccharidosis I
Species: Rattus norvegicus
Database: Rat Genome Database disease ontology annotations
Description: A mucopolysaccharidosis characterized by a deficiency of the lysosomal enzyme alpha-L-iduronidase.
Identifier: DOID:12802
Synonyms: alpha‑L‑iduronidase deficiency; Hurler Scheie Syndrome; IDUA-RELATED CONDITION; iduronidase deficiency disease; Lipochondrodystrophies; Lipochondrodystrophy
Parent terms: is a mucopolysaccharidosis
Child terms with annotated genes: Scheie syndrome (1); mucopolysaccharidosis Ih/s (1); mucopolysaccharidosis Ih (8)
Evidence codes: ISO sequence orthology; ISS sequence or structural similarity

Genes annotated directly (4):
- Glb1 (galactosidase, beta 1): ISO from ClinVar PMID:16314480
- Hgsnat (heparan-alpha-glucosaminide N-acetyltransferase): ISO from ClinVar PMID:17033958
- Idua (alpha-L-iduronidase): ISO from ClinVar PMID:10215409; ISO from CTD PMID:11159948; ISO PMID:1301196; 10 more | treatment, ISO PMID:11172140; ISO PMID:12948739; ISO PMID:15126990; 9 more
- Naglu (N-acetyl-alpha-glucosaminidase): ISO from ClinVar PMID:28492532

Further genes annotated to more specific terms (6):
Pitx1, Acan, Trpv4, Gnptab, Ids, Col27a1
